positive regulation of vesicle transport along microtubule
Caenorhabditis elegans, Gene Ontology annotations

Any process that activates or increases the frequency, rate or extent of vesicle transport along microtubule.

Identifier: GO:1901610
Synonyms: activation of microtubule-based vesicle localization; positive regulation of microtubule-based vesicle localization; up regulation of microtubule-based vesicle localization; up regulation of vesicle transport along microtubule; up-regulation of microtubule-based vesicle localization; up-regulation of vesicle transport along microtubule
Parent terms: is a positive regulation of intracellular transport; is a regulation of vesicle transport along microtubule
Regulates: positively regulates vesicle transport along microtubule
Child terms with annotated genes: positive regulation of anterograde dense core granule transport (1); positive regulation of anterograde synaptic vesicle transport (2)
Aspect: biological process
Evidence codes: IBA biological aspect of ancestor

Genes annotated directly (1):
- R02C2.1 (Protein kinase domain-containing protein): involved in, IBA

Further genes annotated to more specific terms (3):
- unc-104 (Kinesin-like protein unc-104)
- syd-2 (Liprin-alpha)
- sam-4 (BLOC-1-related complex subunit 5)
